Online TPP 100 proteins which are targets of Celecoxib. Using Q-Exative Orbitrap
Homo sapiens, Enrichr library Enrichr Users Contributed Lists 2020

Set type: gene lists contributed by users
Resource: https://maayanlab.cloud/Enrichr

Genes (98):
- ACP5 (acid phosphatase 5, tartrate resistant)
- ALKBH5 (alkB homolog 5, RNA demethylase)
- AMPH (amphiphysin)
- ANXA4 (annexin A4)
- ARPC5L (actin related protein 2/3 complex subunit 5 like)
- ARSB (arylsulfatase B)
- ATP5F1B (ATP synthase F1 subunit beta)
- BAIAP2L1 (BAR/IMD domain containing adaptor protein 2 like 1)
- CACNA1B (calcium voltage-gated channel subunit alpha1 B)
- CALCR (calcitonin receptor)
- CAND1 (cullin associated and neddylation dissociated 1)
- CAPG (capping actin protein, gelsolin like)
- CCDC32 (coiled-coil domain containing 32)
- CCDC91 (coiled-coil domain containing 91)
- CCT3 (chaperonin containing TCP1 subunit 3)
- CKB (creatine kinase B)
- CNR1 (cannabinoid receptor 1)
- CNR2 (cannabinoid receptor 2)
- DCTN1 (dynactin subunit 1)
- DDX21 (DExD-box helicase 21)
- DDX39B (DExD-box helicase 39B)
- DECR1 (2,4-dienoyl-CoA reductase 1)
- DNMT1 (DNA methyltransferase 1)
- EIF3C (eukaryotic translation initiation factor 3 subunit C)
- EIF3CL (eukaryotic translation initiation factor 3 subunit C like)
- EPB41L1 (erythrocyte membrane protein band 4.1 like 1)
- ERO1A (endoplasmic reticulum oxidoreductase 1 alpha)
- FASN (fatty acid synthase)
- FSTL1 (follistatin like 1)
- GABARAPL2 (GABA type A receptor associated protein like 2)
- GNAI3 (G protein subunit alpha i3)
- GPHN (gephyrin)
- GPX1 (glutathione peroxidase 1)
- GSTT2 (glutathione S-transferase theta 2 (gene/pseudogene))
- GSTT2B (glutathione S-transferase theta 2B)
- HNRNPH1 (heterogeneous nuclear ribonucleoprotein H1)
- IMPDH1 (inosine monophosphate dehydrogenase 1)
- JUND (JunD proto-oncogene, AP-1 transcription factor subunit)
- KCNAB2 (potassium voltage-gated channel subfamily A regulatory beta subunit 2)
- LIN54 (lin-54 DREAM MuvB core complex component)
- LPP (LIM domain containing preferred translocation partner in lipoma)
- MACF1 (microtubule actin crosslinking factor 1)
- MCTP1 (multiple C2 and transmembrane domain containing 1)
- MDH2 (malate dehydrogenase 2)
- MVP (major vault protein)
- NACC1 (nucleus accumbens associated 1)
- NAP1L4 (nucleosome assembly protein 1 like 4)
- NMT1 (N-myristoyltransferase 1)
- NUDCD2 (NudC domain containing 2)
- NUDT21 (nudix hydrolase 21)
- NUP93 (nucleoporin 93)
- OLA1 (Obg like ATPase 1)
- OPTN (optineurin)
- PACS1 (phosphofurin acidic cluster sorting protein 1)
- PLEKHM1 (pleckstrin homology and RUN domain containing M1)
- PPIG (peptidylprolyl isomerase G)
- PPP1R9B (protein phosphatase 1 regulatory subunit 9B)
- PPP3CA (protein phosphatase 3 catalytic subunit alpha)
- PSIP1 (PC4 and SRSF1 interacting protein 1)
- PSMD1 (proteasome 26S subunit, non-ATPase 1)
- PSMD2 (proteasome 26S subunit ubiquitin receptor, non-ATPase 2)
- PTPN23 (protein tyrosine phosphatase non-receptor type 23)
- RAB10 (RAB10, member RAS oncogene family)
- RAB11B (RAB11B, member RAS oncogene family)
- RAB2A (RAB2A, member RAS oncogene family)
- RAC1 (Rac family small GTPase 1)
- RALGDS (ral guanine nucleotide dissociation stimulator)
- RCN2 (reticulocalbin 2)
- RPL10A (ribosomal protein L10a)
- RPL12 (ribosomal protein L12)
- RPL14 (ribosomal protein L14)
- RPL18 (ribosomal protein L18)
- RPL18A (ribosomal protein L18a)
- RPL3 (ribosomal protein L3)
- RPL32 (ribosomal protein L32)
- RPL34 (ribosomal protein L34)
- RPL36 (ribosomal protein L36)
- RPL36A (ribosomal protein L36a)
- RPL6 (ribosomal protein L6)
- RPS13 (ribosomal protein S13)
- RPS15A (ribosomal protein S15a)
- RPS2 (ribosomal protein S2)
- RPS24 (ribosomal protein S24)
- RPS3 (ribosomal protein S3)
- RPS4X (ribosomal protein S4 X-linked)
- RPS8 (ribosomal protein S8)
- RPS9 (ribosomal protein S9)
- SAR1B (secretion associated Ras related GTPase 1B)
- SEC31A (SEC31 homolog A, COPII component)
- SLC2A1 (solute carrier family 2 member 1)
- SRCIN1 (SRC kinase signaling inhibitor 1)
- SSRP1 (structure specific recognition protein 1)
- STMN2 (stathmin 2)
- SYNCRIP (synaptotagmin binding cytoplasmic RNA interacting protein)
- TOLLIP (toll interacting protein)
- TUBB4B (tubulin beta 4B class IVb)
- WDR1 (WD repeat domain 1)
- YKT6 (YKT6 vesicular SNARE protein)
